# Golgi cisterna membrane

Organism: Drosophila melanogaster
Source: Gene Ontology annotations
Aspect: cellular component
Evidence codes: IBA biological aspect of ancestor; IEA electronic annotation

The lipid bilayer surrounding any of the thin, flattened compartments that form the central portion of the Golgi complex.

Genes annotated directly: located in, IEA (13):
- Chpf (Chondroitin polymerizing factor)
- SiaT (Sialyltransferase)
- Chsy (Chondroitin sulfate synthase)
- FucTC (alpha1,3-fucosyltransferase C)
- Csgalnact (Chondroitin sulfate N-acetylgalactosaminyltransferase)
- FucTA (alpha1,3-fucosyltransferase A)
- p115 (p115)
- FucT6 (alpha1,6-fucosyltransferase)
- Sar1 (Secretion-associated Ras-related 1)
- FucTD (alpha1,3-fucosyltransferase D)
- Uxs (UDP-xylose synthase)
- SPoCk (Secretory Pathway Calcium atpase)
- FucTB (alpha1,3-fucosyltransferase B)

Genes annotated directly: is active in, IBA (4):
CG6569, CG9536, GM130, GPHR

Further genes annotated to more specific terms (2):
Mgat1 ZnT86D

Identifier: GO:0032580
Synonyms: Golgi apparatus cisterna membrane; Golgi stack membrane
Parent terms: is a organelle membrane; part of Golgi cisterna
Child terms with annotated genes: Golgi cis cisterna membrane (1); Golgi medial cisterna membrane (1)
